Gene set: JAK1
Organism: Homo sapiens
Source: Harmonizome dataset Hub Proteins Protein-Protein Interactions
Set type: hub protein
Association: protein-hub protein associations from aggregated protein-protein interaction data
Measurement: association by data aggregation
Janus kinase 1. Janus kinase 1 (JAK1), is a member of a new class of protein-tyrosine kinases (PTK) characterized by the presence of a second phosphotransferase-related domain immediately N-terminal to the PTK domain. The second phosphotransferase domain bears all the hallmarks of a protein kinase, although its structure differs significantly from that of the PTK and threonine/serine kinase family members. JAK1 is a large, widely expressed membrane-associated phosphoprotein. JAK1 is involved in the interferon-alpha/beta and -gamma signal transduction pathways. The reciprocal interdependence between JAK1 and TYK2 activities in the interferon-alpha pathway, and between JAK1 and JAK2 in the interferon-gamma pathway, may reflect a requirement for these kinases in the correct assembly of interferon receptor complexes. These kinases couple cytokine ligand binding to tyrosine phosphorylation of various known signaling proteins and of a unique family of transcription factors termed the signal transducers and activators of transcription, or STATs. [provided by RefSeq, Jul 2008] (NCBI Entrez Gene Database, 3716)
Link: http://www.ncbi.nlm.nih.gov/gene/3716

Genes (127):
PIK3R3, JAKMIP1, ABL2, IL13RA2, IGF1R, PIK3R2, CSF2RA, PTPN6, RAF1, PIK3R1, SOCS1, EGFR, MCM3AP, EPOR, IL9R, STAT5A, SH2B2, STAT5B, STAM, PDGFRB, OSMR, IFNGR2, IL13RA1, INPP5D, STAT3,
PLAUR, CBLC, PIK3R5, IL22RA2, CBL, EHMT1, IL2RG, SEPHS1, STAT2, JAK3, SOCS4, PIK3CA, ELP2, TEC, CNTFR, TYK2, CRLF2, IL11RA, SYK, IL12RB1, MAP3K5, STAT1, ELF3, GHR, MDK,
EIF4A2, IL23R, IL12RB2, CCR5, STAM2, IL27RA, EIF2AK2, IRS2, GRB2, PDGFRA, IL6ST, FER, IL10RA, LCK, SOCS6, IL15RA, BRCA1, PTK2B, IL10RB, PRLR, PRKCZ, LRPPRC, ABL1, RACK1, MPL,
PTPN2, ERBB2, PRKCA, IL21R, ARRB1, PIK3CB, SOCS7, FES, TSHR, SHB, LIFR, SH2B1, IL7R, CSF2RB, IL5RA, IRS1, IL20RA, PRMT5, IL22RA1, PTPRC, JAK2, JAK1, IFNGR1, STAT6, STAT4,
PLCG2, ATIC, IFNAR1, IFNLR1, PIK3CD, SOCS5, CXCR4, CCR1, TNFRSF1A, CBLB, IL2RB, GALT, PLA2G4A, CSF3R, SOCS3, IL6R, BTK, SOCS2, IL20RB, IL3RA, IL4R, INSR, IFNAR2, LEPR, IL2RA,
PIK3CG, PTPN11
